short interphase microtubules present in decreased numbers
Schizosaccharomyces pombe, PomBase single-locus phenotype annotations

A cell phenotype observed in the vegetative growth phase of the life cycle in which a cell contains fewer, and shorter, cytoplasmic microtubules than normal during interphase of the mitotic cell cycle.

Identifier: FYPO:0003429
Synonyms: short cytoplasmic microtubules present in decreased numbers during interphase of mitotic cell cycle; short cytoplasmic microtubules present in decreased numbers during mitotic interphase; short interphase cytoplasmic microtubules present in decreased numbers; short interphase microtubules present in decreased numbers during vegetative growth; short interphase microtubules present in reduced numbers
Parent terms: is a microtubules present in decreased numbers; is a short interphase microtubules

Genes whose perturbation gives this phenotype (5):
- alp31 (tubulin-specific chaperone cofactor A Alp31): alp31+ (wild_type, Overexpression, microscopy) PMID:10978278; alp31delta (deletion, cell growth assay) PMID:10978278
- alp1 (tubulin-specific chaperone cofactor D Alp1): tsm1-512 (unknown, Not assayed or wild type, cell growth assay) PMID:9649518
- wat1 (TOR complex subunit Wat1): wat1-17 (amino_acid_mutation, Not assayed or wild type, microscopy) PMID:24586893
- mto1 (gamma tubulin complex linker Mto1): mto1delta (deletion, microscopy) PMID:15004232
- alp11 (tubulin-specific chaperone cofactor B): alp11-1-118 (partial_amino_acid_deletion, Not assayed or wild type, microscopy) PMID:10905343
